GO0008284 positive regulation of cell proliferation
Homo sapiens, miEAA, miRWalk GO mature

microRNAs (253):
hsa-miR-3929, hsa-miR-223-3p, hsa-miR-16-5p, hsa-miR-101-3p, hsa-miR-877-3p, hsa-miR-134-5p, hsa-miR-376a-5p, hsa-miR-484, hsa-miR-615-5p, hsa-miR-9-5p, hsa-miR-33a-5p, hsa-miR-200a-3p, hsa-miR-542-5p, hsa-miR-29a-3p, hsa-miR-339-5p, hsa-miR-106b-5p, hsa-miR-1180-3p, hsa-miR-218-5p, hsa-miR-425-5p, hsa-miR-1301-3p, hsa-miR-181a-5p, hsa-miR-19b-1-5p, hsa-miR-192-5p, hsa-miR-620, hsa-miR-522-3p,
hsa-miR-193a-3p, hsa-miR-376c-3p, hsa-miR-365a-3p, hsa-miR-208a-3p, hsa-miR-372-3p, hsa-miR-146b-5p, hsa-miR-20b-5p, hsa-miR-302b-3p, hsa-miR-494-3p, hsa-miR-106b-3p, hsa-miR-375-3p, hsa-miR-379-5p, hsa-miR-30a-5p, hsa-miR-423-5p, hsa-miR-129-2-3p, hsa-miR-630, hsa-miR-107, hsa-miR-1224-3p, hsa-miR-143-3p, hsa-miR-181c-5p, hsa-miR-150-5p, hsa-miR-7-5p, hsa-miR-877-5p, hsa-miR-590-3p, hsa-miR-1225-5p,
hsa-miR-23b-3p, hsa-miR-324-3p, hsa-miR-122-5p, hsa-miR-130b-3p, hsa-miR-423-3p, hsa-miR-9-3p, hsa-miR-30c-2-3p, hsa-miR-769-3p, hsa-miR-27a-3p, hsa-miR-222-3p, hsa-miR-302d-3p, hsa-let-7i-5p, hsa-miR-744-5p, hsa-miR-940, hsa-let-7e-5p, hsa-miR-130a-3p, hsa-miR-1226-3p, hsa-miR-132-3p, hsa-miR-520g-3p, hsa-miR-342-3p, hsa-miR-182-5p, hsa-miR-941, hsa-miR-191-5p, hsa-miR-520h, hsa-miR-181b-5p,
hsa-miR-383-5p, hsa-miR-301b-3p, hsa-let-7c, hsa-miR-145-5p, hsa-miR-186-5p, hsa-miR-214-3p, hsa-miR-185-5p, hsa-miR-331-3p, hsa-miR-183-5p, hsa-miR-199a-5p, hsa-miR-188-5p, hsa-miR-211-5p, hsa-miR-18a-3p, hsa-mir-106a, hsa-miR-196a-5p, hsa-miR-449a, hsa-miR-425-3p, hsa-miR-18a-5p, hsa-miR-449b-5p, hsa-miR-99a-5p, hsa-miR-1296-5p, hsa-miR-124-3p, hsa-miR-148a-3p, hsa-let-7g-5p, hsa-miR-99b-5p,
hsa-let-7b-5p, hsa-miR-429, hsa-miR-802, hsa-miR-615-3p, hsa-miR-335-5p, hsa-miR-361-5p, hsa-miR-92b-3p, hsa-miR-589-5p, hsa-miR-93-5p, hsa-miR-26b-5p, hsa-miR-98-5p, hsa-miR-203a-3p, hsa-miR-34b-3p, hsa-miR-141-3p, hsa-miR-138-5p, hsa-miR-217-5p, hsa-miR-449c-5p, hsa-miR-30e-5p, hsa-miR-346, hsa-miR-135a-5p, hsa-miR-15b-5p, hsa-miR-451a, hsa-let-7c-5p, hsa-miR-200c-3p, hsa-miR-144-3p,
hsa-miR-378a-3p, hsa-miR-148b-3p, hsa-miR-26a-2-3p, hsa-miR-671-5p, hsa-miR-106a-5p, hsa-miR-30b-5p, hsa-miR-205-5p, hsa-let-7d-5p, hsa-miR-504-5p, hsa-let-7f-5p, hsa-mir-106b, hsa-miR-212-3p, hsa-miR-760, hsa-miR-151a-5p, hsa-miR-149-5p, hsa-miR-215-5p, hsa-miR-146a-5p, hsa-miR-320a-3p, hsa-miR-199b-5p, hsa-miR-503-5p, hsa-miR-22-3p, hsa-miR-633, hsa-miR-491-5p, hsa-miR-296-5p, hsa-miR-29c-3p,
hsa-miR-200b-3p, hsa-miR-605-5p, hsa-miR-125a-5p, hsa-miR-296-3p, hsa-miR-23a-3p, hsa-miR-766-3p, hsa-miR-126-3p, hsa-miR-19a-3p, hsa-miR-324-5p, hsa-miR-25-3p, hsa-miR-221-3p, hsa-miR-1227-3p, hsa-miR-519d-3p, hsa-miR-195-5p, hsa-miR-196b-5p, hsa-miR-708-5p, hsa-miR-199a-3p, hsa-miR-320b, hsa-miR-19b-3p, hsa-miR-302a-3p, hsa-miR-1270, hsa-miR-30d-5p, hsa-miR-433-3p, hsa-miR-497-5p, hsa-miR-625-5p,
hsa-miR-139-5p, hsa-miR-622, hsa-miR-10b-5p, hsa-miR-152-3p, hsa-miR-96-5p, hsa-let-7a-5p, hsa-miR-147a, hsa-miR-15a-5p, hsa-miR-885-5p, hsa-miR-125b-2-3p, hsa-miR-505-3p, hsa-miR-92a-3p, hsa-miR-519a-3p, hsa-miR-299-3p, hsa-miR-30a-3p, hsa-miR-376a-3p, hsa-miR-34b-5p, hsa-miR-18b-5p, hsa-miR-455-3p, hsa-miR-524-5p, hsa-miR-29b-2-5p, hsa-miR-224-5p, hsa-miR-506-3p, hsa-miR-488-5p, hsa-miR-519c-3p,
hsa-miR-34c-5p, hsa-let-7d, hsa-miR-559, hsa-miR-10a-5p, hsa-miR-373-3p, hsa-miR-17-5p, hsa-miR-1229-3p, hsa-miR-129-5p, hsa-miR-26a-5p, hsa-miR-1260b, hsa-miR-340-5p, hsa-miR-34a-5p, hsa-miR-20a-5p, hsa-miR-31-5p, hsa-miR-624-3p, hsa-miR-27b-3p, hsa-miR-374b-5p, hsa-miR-140-5p, hsa-miR-210-3p, hsa-miR-193b-3p, hsa-mir-491, hsa-miR-32-5p, hsa-miR-128-3p, hsa-miR-125b-5p, hsa-miR-652-3p,
hsa-miR-100-5p, hsa-miR-326, hsa-miR-328-3p, hsa-miR-542-3p, hsa-miR-590-5p, hsa-miR-146b-3p, hsa-miR-21-5p, hsa-miR-1-3p, hsa-miR-155-5p, hsa-miR-330-3p, hsa-miR-769-5p, hsa-miR-204-5p, hsa-miR-103a-3p, hsa-miR-133a-3p, hsa-miR-194-5p, hsa-miR-181d-5p, hsa-miR-30c-5p, hsa-miR-29b-3p, hsa-miR-216a-5p, hsa-miR-190a-5p, hsa-miR-330-5p, hsa-miR-93-3p, hsa-miR-133b, hsa-miR-142-3p, hsa-miR-424-5p,
hsa-miR-935, hsa-miR-24-3p, hsa-let-7e
